Organism: Macaca mulatta
Source: Gene Ontology annotations
Aspect: molecular function
Evidence codes: IBA biological aspect of ancestor

Shown not to apply (1):
- PM20D2 (peptidase M20 domain containing 2): enables, IBA

GO term: para-aminobenzoyl-glutamate hydrolase activity
Catalysis of the reaction: para-aminobenzoyl-glutamate + H2O = para-aminobenzoate + L-glutamate.
Identifier: GO:0071713
Parent terms: is a hydrolase activity, acting on carbon-nitrogen (but not peptide) bonds, in linear amides
